Organism: Homo sapiens
Source: GenCC gene-disease validity submissions

Genes (1):
- BRCA1 (BRCA1 DNA repair associated): definitive (autosomal dominant, ClinGen) PMID:7545954 PMID:7795653

Disease: BRCA1-related cancer predisposition
Identifier: MONDO:0700268
